Structure: alpha/beta Kenyon cell
Species: Drosophila melanogaster
Database: Alliance of Genome Resources curated wild-type expression
Description: Mushroom body neuron that bifurcates at the anterior end of the pedunculus and projects into the alpha and beta lobes of the adult mushroom body (Lee et al., 1999). The alpha/beta neurons are the last born of the Kenyon cells, generated during the pupal stage (Lee et al., 1999). In the pedunculus, the alpha/beta neurons occupy the core stratum with the alpha'/beta' neurons in the intermediate stratum and the gamma neurons at the periphery (Tanaka et al., 2008; Li et al., 2020). They are cholinergic neurons (Pankova & Borst, 2017) and they express sNPF (Johard et al., 2008; Barnstedt et al., 2016; Croset et al., 2018). There are around 900-1000 of these cells per hemisphere (Aso et al., 2014; Li et al., 2020).
Identifier: FBbt:00100248
Synonyms: alpha/beta KC; alpha/beta neuron; KCab; mushroom body alpha/beta neuron
Parent terms: is a sNPF neuron; is a adult Kenyon cell; is a neurosecretory cell of adult brain; is a adult peptidergic neuron
Child terms with annotated genes: alpha/beta surface/core Kenyon cell (11); alpha/beta posterior Kenyon cell (5)

Genes expressed here (24):
- 5-HT1A (5-hydroxytryptamine (serotonin) receptor 1A): (adult stage, in situ reporter) PMID:28585544
- brp (bruchpilot): (larval stage, immunohistochemistry) PMID:21715635; (adult stage, in situ reporter) PMID:21715635; 2 more
- bun (bunched): (pupal stage, immunohistochemistry) PMID:19328837; (adult stage, immunohistochemistry) PMID:19328837
- dbr (debra): (adult stage, in situ reporter) PMID:21991383
- dnc (dunce): (adult stage, in situ reporter) PMID:32102921
- dome (domeless): (adult stage, in situ reporter) PMID:22305007
- ey (eyeless): (larval stage, in situ reporter) PMID:21715635; (adult stage, in situ reporter) PMID:21715635; 1 more
- Fas2 (Fasciclin 2): (pupal stage P6, in situ reporter) PMID:24068890; (pupal stage, in situ reporter) PMID:24068890; 29 more
- fru (fruitless): (pharate adult stage, in situ reporter) PMID:15959468
- lncRNA:let7C (let-7 Complex): (adult stage, in situ reporter) PMID:23160410
- Mef2 (Myocyte enhancer factor 2): (adult stage, in situ reporter) PMID:20668197
- mGluR (metabotropic Glutamate Receptor): (adult stage, in situ reporter) PMID:20370889
- mir-let7 (let-7): (adult stage, in situ reporter) PMID:23160410
- neur (neuralized): (adult stage, in situ reporter)
- Oamb (Octopamine receptor in mushroom bodies): (adult stage, in situ reporter) PMID:23055498
- Rgk1 (Rad, Gem/Kir family member 1): (adult stage, immunohistochemistry) PMID:28416593
- sca (scabrous): (adult stage, in situ reporter) PMID:21499254
- scb (scab): (adult stage, in situ reporter)
- sick (sickie): (pupal stage P7, in situ reporter) PMID:25411210
- SLC22A (SLC22A family member): (adult stage, immunohistochemistry) PMID:27146270
- Src64B (Src oncogene at 64B): (adult stage, in situ reporter) PMID:25297111; (adult stage, RNA in situ) PMID:25297111
- Tab2 (TAK1-associated binding protein 2): (pupal stage P5(i), in situ reporter) PMID:24068890; (pharate adult stage P15, in situ reporter) PMID:24068890; 30 more
- tap (target of Poxn): (adult stage, in situ reporter) PMID:27385016; (pharate adult stage P8, in situ reporter) PMID:27385016; 1 more
- upd1 (unpaired 1): (adult stage, in situ reporter) PMID:21518857

Further genes annotated to more specific terms (5):
ChAT DAAM DAT elav IP3K2
